Disease: Senior-Loken syndrome 8
Species: Danio rerio
Database: Alliance of Genome Resources disease annotations
Description: A Senior-Loken syndrome that has material basis in homozygous or compound heterozygous mutation in the WDR19 gene on chromosome 4p14.
Identifier: DOID:0061282
Synonyms: SLSN8
Parent terms: is a Senior-Loken syndrome
Evidence codes: IEA electronic annotation

Associated genes (1):
- wdr19 (WD repeat domain 19): implicated via orthology, IEA based on WDR19 (Hsa)
